Gene set: Protein of unknown function DUF1669
Species: Homo sapiens
Database: Harmonizome dataset InterPro Predicted Protein Domain Annotations
Link: https://www.ebi.ac.uk/interpro/entry/IPR012461
Set type: protein domain
Association: protein-protein domain associations by sequence similarity to domain signatures
Measurement: association by computational motif search

Genes (8):
- SACK1A (scaffolding CK1 anchoring protein A)
- SACK1B (scaffolding CK1 anchoring protein B)
- SACK1C (scaffolding CK1 anchoring protein C)
- SACK1D (scaffolding CK1 anchoring protein D)
- SACK1E (scaffolding CK1 anchoring protein E)
- SACK1F (scaffolding CK1 anchoring protein F)
- SACK1G (scaffolding CK1 anchoring protein G)
- SACK1H (scaffolding CK1 anchoring protein H)
